# Postoperative Pain

Organism: Mus musculus
Source: Rat Genome Database disease ontology annotations
Evidence codes: IMP mutant phenotype; ISO sequence orthology

Pain during the period after surgery.

Genes annotated directly (3):
- Abcb1a (ATP-binding cassette, sub-family B member 1A): ISO from CTD PMID:20627697
- Crhr1 (corticotropin releasing hormone receptor 1): ISO from CTD PMID:28434951
- Dusp6 (dual specificity phosphatase 6): IMP PMID:24155322

Identifier: DOID:9003971
Synonyms: Postoperative Pains
Parent terms: is a Pain; is a Postoperative Complications
